Organism: Rattus norvegicus
Source: Gene Ontology annotations
Aspect: biological process
Evidence codes: ISO sequence orthology; ISS sequence or structural similarity

Genes annotated directly (1):
- Htr2c (5-hydroxytryptamine receptor 2C): involved in, ISS; ISO

Further genes annotated to more specific terms (2):
- Ecrg4 (ECRG4 augurin precursor)
- Tnfsf11 (TNF superfamily member 11)

GO term: regulation of corticotropin-releasing hormone secretion
Any process that modulates the frequency, rate or extent of corticotropin-releasing hormone secretion.
Identifier: GO:0043397
Synonyms: regulation of corticotropin-releasing factor secretion; regulation of CRF secretion; regulation of CRH secretion
Parent terms: is a regulation of peptide hormone secretion
Regulates: regulates corticotropin-releasing hormone secretion
Child terms with annotated genes: positive regulation of corticotropin-releasing hormone secretion (2)
